synaptic vesicle membrane
Homo sapiens, Harmonizome dataset COMPARTMENTS Curated Protein Localization Evidence Scores

The lipid bilayer surrounding a synaptic vesicle. (Gene Ontology, GO_0030672)

Set type: cellular component
Association: protein-cellular component associations by integrating evidence from manual literature curation
Measurement: association by literature curation

Genes (30):
SYN3 DTNBP1 VAMP2 GABRA2 SYP SYT4 SYT1 AMPH SLC17A5 ICA1 SEMA4C OTOF TMEM163 SLC17A6 SLC17A7 SLC17A8 SLC32A1 SYNPR SYPL2 SYPL1 STX1A SCAMP1 SLC18A2 PI4K2A SLC30A3
DRD2 SYNGR1 GAD2 SV2A CACFD1
